Pathway: IL2
Organism: Mus musculus
Source: NetPath, Enrichment Map gene sets
Note: members projected from human orthologs

Genes (71):
Akt1 Atf2 Bcl2 Cbl Ccne1 Cdk2 Creb1 Crk Crkl Eif3b Eif4e Eif4ebp1 Elk1 Ets1 Ets2 Foxo3 Fyn Gab2 Grb2 Hsp90aa1 Il15 Il2 Il2ra Il2rb Il2rg
Irs1 Irs2 Itm2b Jak1 Jak3 Jun Lck Lyn Map2k1 Map2k2 Mapk1 Mapk14 Mapk3 Mapk8 Mknk1 Mtor Nfkb1 Nmi Nr3c1 Pik3ca Pik3cb Pik3cd Pik3cg Pik3r1 Pik3r2
Plcb1 Prkcz Ptk2b Ptpn11 Ptpn6 Raf1 Rela Sgk1 Shb Shc1 Socs3 Sos1 Stam Stam2 Stat4 Stat5a Stat5b Tert Vav1 Vil1 Ybx1
